microRNA set: lipoprotein transport (GO:0042953)
Species: Homo sapiens
Database: miEAA, GO Annotations indirect mature

microRNAs (375):
hsa-miR-134-5p, hsa-miR-937-5p, hsa-miR-1178-3p, hsa-miR-132-5p, hsa-miR-8054, hsa-miR-4803, hsa-miR-466, hsa-miR-4272, hsa-miR-7150, hsa-miR-4455, hsa-miR-6871-3p, hsa-miR-335-5p, hsa-miR-106b-5p, hsa-miR-1292-5p, hsa-miR-4778-3p, hsa-miR-4645-5p, hsa-miR-188-3p, hsa-miR-7110-3p, hsa-miR-30e-5p, hsa-miR-4471, hsa-miR-8081, hsa-miR-4482-3p, hsa-miR-4533, hsa-miR-574-5p, hsa-miR-4718,
hsa-miR-150-3p, hsa-let-7b-5p, hsa-miR-3124-3p, hsa-miR-6818-3p, hsa-miR-1261, hsa-miR-488-5p, hsa-miR-5186, hsa-miR-4772-5p, hsa-miR-4659a-5p, hsa-miR-2053, hsa-miR-6772-3p, hsa-miR-3116, hsa-miR-548ah-3p, hsa-miR-448, hsa-miR-7975, hsa-miR-624-3p, hsa-miR-5582-3p, hsa-miR-6806-3p, hsa-miR-8059, hsa-miR-384, hsa-miR-1260a, hsa-miR-4677-3p, hsa-miR-6840-3p, hsa-miR-665, hsa-miR-30b-5p,
hsa-miR-32-5p, hsa-miR-548n, hsa-miR-6780a-3p, hsa-miR-6868-3p, hsa-miR-7-5p, hsa-miR-548k, hsa-miR-5001-3p, hsa-miR-4784, hsa-miR-26b-5p, hsa-miR-4506, hsa-miR-6837-5p, hsa-miR-520a-5p, hsa-miR-6893-5p, hsa-miR-1539, hsa-miR-98-5p, hsa-miR-4514, hsa-let-7i-5p, hsa-miR-6862-3p, hsa-let-7f-5p, hsa-miR-9-5p, hsa-miR-1236-3p, hsa-miR-548am-3p, hsa-miR-20a-5p, hsa-miR-502-5p, hsa-miR-4796-3p,
hsa-miR-302c-3p, hsa-miR-3148, hsa-miR-877-3p, hsa-miR-877-5p, hsa-miR-154-5p, hsa-miR-486-3p, hsa-miR-155-3p, hsa-miR-1537-5p, hsa-miR-1237-3p, hsa-miR-296-3p, hsa-miR-4700-3p, hsa-miR-4763-3p, hsa-miR-4423-5p, hsa-let-7d-5p, hsa-miR-548aj-3p, hsa-miR-3614-5p, hsa-miR-4495, hsa-miR-30d-5p, hsa-miR-6784-3p, hsa-miR-3187-3p, hsa-miR-373-3p, hsa-miR-582-3p, hsa-miR-4999-5p, hsa-miR-1288-5p, hsa-miR-5196-5p,
hsa-miR-2681-5p, hsa-miR-520c-3p, hsa-let-7e-5p, hsa-miR-8080, hsa-miR-6876-5p, hsa-miR-362-3p, hsa-miR-1911-5p, hsa-miR-4643, hsa-miR-3665, hsa-miR-3200-3p, hsa-miR-4282, hsa-miR-4268, hsa-miR-6808-5p, hsa-miR-1207-5p, hsa-miR-520b-3p, hsa-miR-1272, hsa-miR-8485, hsa-miR-4747-5p, hsa-miR-6880-5p, hsa-miR-4694-5p, hsa-miR-27b-3p, hsa-miR-548j-3p, hsa-miR-940, hsa-miR-25-3p, hsa-miR-7843-3p,
hsa-miR-3143, hsa-miR-548x-3p, hsa-miR-520d-3p, hsa-miR-7847-3p, hsa-miR-885-5p, hsa-miR-6817-3p, hsa-miR-4659b-5p, hsa-miR-5699-3p, hsa-miR-3189-5p, hsa-miR-412-3p, hsa-miR-6895-3p, hsa-miR-519e-3p, hsa-miR-4659a-3p, hsa-miR-382-5p, hsa-miR-215-5p, hsa-miR-3159, hsa-miR-33b-3p, hsa-miR-744-3p, hsa-miR-6867-5p, hsa-miR-874-5p, hsa-miR-302e, hsa-miR-4761-5p, hsa-miR-6817-5p, hsa-miR-3140-3p, hsa-miR-500b-3p,
hsa-miR-3667-3p, hsa-let-7c-5p, hsa-miR-4476, hsa-miR-200b-3p, hsa-miR-3190-5p, hsa-miR-16-5p, hsa-miR-5590-5p, hsa-miR-4438, hsa-miR-92b-3p, hsa-miR-4690-3p, hsa-miR-3943, hsa-miR-513b-3p, hsa-miR-520a-3p, hsa-miR-4773, hsa-miR-4500, hsa-miR-125a-3p, hsa-miR-526b-3p, hsa-miR-210-3p, hsa-miR-27b-5p, hsa-miR-3609, hsa-miR-432-5p, hsa-miR-4659b-3p, hsa-miR-34b-3p, hsa-miR-33a-5p, hsa-miR-6872-3p,
hsa-let-7g-5p, hsa-miR-3928-5p, hsa-miR-6851-5p, hsa-miR-3689d, hsa-miR-2467-3p, hsa-miR-7107-5p, hsa-miR-548av-5p, hsa-miR-382-3p, hsa-miR-6858-5p, hsa-miR-93-5p, hsa-miR-148b-3p, hsa-miR-193b-3p, hsa-miR-338-5p, hsa-miR-6809-3p, hsa-miR-1277-5p, hsa-miR-106a-5p, hsa-miR-4776-3p, hsa-miR-6074, hsa-miR-525-5p, hsa-miR-205-5p, hsa-let-7a-5p, hsa-miR-1248, hsa-miR-3671, hsa-miR-5571-3p, hsa-miR-3529-3p,
hsa-miR-765, hsa-miR-7151-3p, hsa-miR-138-5p, hsa-miR-6891-5p, hsa-miR-6738-3p, hsa-miR-769-5p, hsa-miR-4769-3p, hsa-miR-30a-5p, hsa-miR-92a-3p, hsa-miR-622, hsa-miR-371b-3p, hsa-miR-302c-5p, hsa-miR-208a-5p, hsa-miR-4762-5p, hsa-miR-302d-3p, hsa-miR-17-5p, hsa-miR-329-3p, hsa-miR-607, hsa-miR-3925-3p, hsa-miR-6869-5p, hsa-miR-302a-3p, hsa-miR-6500-3p, hsa-miR-138-2-3p, hsa-miR-6721-5p, hsa-miR-1294,
hsa-miR-34a-5p, hsa-miR-130b-3p, hsa-miR-3161, hsa-miR-4673, hsa-miR-4637, hsa-miR-519d-3p, hsa-miR-105-5p, hsa-miR-4671-3p, hsa-miR-7159-3p, hsa-miR-4742-3p, hsa-miR-429, hsa-miR-6757-5p, hsa-miR-6875-3p, hsa-miR-132-3p, hsa-miR-3173-3p, hsa-miR-216b-5p, hsa-miR-6870-3p, hsa-miR-4672, hsa-miR-6501-5p, hsa-miR-548aq-3p, hsa-miR-6732-3p, hsa-miR-4473, hsa-miR-890, hsa-miR-127-5p, hsa-miR-372-3p,
hsa-miR-421, hsa-miR-4662a-5p, hsa-miR-766-3p, hsa-miR-4755-3p, hsa-miR-3941, hsa-miR-1260b, hsa-miR-548ae-3p, hsa-miR-4458, hsa-miR-302b-3p, hsa-miR-7111-5p, hsa-miR-3977, hsa-miR-3150b-3p, hsa-miR-208b-5p, hsa-miR-556-5p, hsa-miR-4529-5p, hsa-miR-548ah-5p, hsa-miR-593-3p, hsa-miR-4421, hsa-miR-5590-3p, hsa-miR-6807-5p, hsa-miR-184, hsa-miR-6768-3p, hsa-miR-1324, hsa-miR-3065-3p, hsa-miR-7978,
hsa-miR-6873-3p, hsa-miR-4692, hsa-miR-371a-3p, hsa-miR-4448, hsa-miR-3685, hsa-miR-6881-3p, hsa-miR-4768-5p, hsa-miR-548p, hsa-miR-624-5p, hsa-miR-499b-5p, hsa-miR-3678-3p, hsa-miR-942-5p, hsa-miR-6134, hsa-miR-4528, hsa-miR-193a-5p, hsa-miR-515-3p, hsa-miR-218-5p, hsa-miR-93-3p, hsa-miR-6833-3p, hsa-miR-656-3p, hsa-miR-4316, hsa-miR-423-5p, hsa-miR-661, hsa-miR-4315, hsa-miR-744-5p,
hsa-miR-520e-3p, hsa-miR-4507, hsa-miR-6516-3p, hsa-miR-383-5p, hsa-miR-4753-3p, hsa-miR-520f-3p, hsa-miR-603, hsa-miR-3141, hsa-miR-4689, hsa-miR-6734-3p, hsa-miR-3918, hsa-miR-27a-3p, hsa-miR-381-3p, hsa-miR-766-5p, hsa-miR-455-3p, hsa-miR-4709-5p, hsa-miR-202-3p, hsa-miR-3118, hsa-miR-545-3p, hsa-miR-7151-5p, hsa-miR-196a-5p, hsa-miR-6775-5p, hsa-miR-1-3p, hsa-miR-4685-5p, hsa-miR-4679,
hsa-miR-627-5p, hsa-miR-9500, hsa-miR-6895-5p, hsa-miR-200c-3p, hsa-miR-7853-5p, hsa-miR-483-3p, hsa-miR-6845-3p, hsa-miR-455-5p, hsa-miR-4736, hsa-miR-5090, hsa-miR-4684-5p, hsa-miR-4698, hsa-miR-4724-3p, hsa-miR-6856-3p, hsa-miR-3940-5p, hsa-miR-4727-5p, hsa-miR-6885-3p, hsa-miR-20b-5p, hsa-miR-1234-3p, hsa-miR-3919, hsa-miR-191-3p, hsa-miR-5685, hsa-miR-3914, hsa-miR-3934-3p, hsa-miR-7159-5p,
hsa-miR-555, hsa-miR-5680, hsa-miR-30c-5p, hsa-miR-873-5p, hsa-miR-3156-3p, hsa-miR-192-5p, hsa-miR-8064, hsa-miR-4733-3p, hsa-miR-5689, hsa-miR-130b-5p, hsa-miR-627-3p, hsa-miR-7844-5p, hsa-miR-124-3p, hsa-miR-212-3p, hsa-miR-130a-3p, hsa-miR-155-5p, hsa-miR-181a-3p, hsa-miR-4676-5p, hsa-miR-505-3p, hsa-miR-300, hsa-miR-3650, hsa-miR-3180-5p, hsa-miR-4795-3p, hsa-miR-142-5p, hsa-miR-575
